Organism: Homo sapiens
Source: DSigDB
Evidence: text mining of abstracts

Genes named with it (177):
- ABCA1: PMID 22932126, 24511612, 25077544, 23656756, 23859041, 23859041
- ABCC2: PMID 23897011, 24294939, 20645920, 24991206, 20386493
- ABCC5: PMID 23897011, 23880844, 21044230, 24024776, 20645920
- ABCG2 (ATP binding cassette subfamily G member 2 (JR blood group)): PMID 22248732, 22248732, 24147341, 20386493, 21657963
- ACE: PMID 23656452, 21521026, 22544663, 23305442, 21284528, 21030938
- ACKR5 (atypical chemokine receptor 5): PMID 24067212, 21765609, 22628578, 20708308, 23280395, 23936148
- AFP: PMID 23056699, 24818330, 20638584, 22273004, 21454131, 21388746
- ALB: PMID 21035550, 21970851, 21968855, 22378547, 21499429, 22419201
- ALDH1B1 (aldehyde dehydrogenase 1 family member B1): PMID 21946912, 20207735, 22970527, 21238436, 25102261, 24588059
- ALDH1L1: PMID 23836537, 24277932, 21215736, 21215736, 20498374, 20498374
- APEX1: PMID 22164959, 21521029, 23951112, 23951112, 22541966
- APOE: PMID 21709613, 21255267, 20956786, 20217437, 24961717, 20198932
- APP: PMID 24874918, 24887157, 21054384, 21054384, 20624932, 20005283
- ATP8A2: PMID 22394196, 23458634, 22889112, 25079790, 20414900, 19819725
- AURKB: PMID 22086152, 20534815, 20019085, 23889643, 21501073, 21640799
- AWAT2: PMID 23789923, 22162783, 22083158, 21076854, 24558445, 21838575
- BBS9: PMID 21192913, 21168299, 24568079, 23239179, 23669611, 23592199
- BCL2: PMID 22169520, 22363800, 22061491, 22611939, 22869901, 22164959
- BDNF-AS: PMID 21640168, 20404913, 23845215, 24462543, 23295499, 23735822
- BEST1: PMID 21723625, 20676649, 19809862, 24551672, 22377704
- BHMT: PMID 20664391, 19777601, 21564312, 22941668, 22847001, 19737740
- BHMT2: PMID 21840474, 23645037, 22116453, 22339736, 21565678, 21564312
- BRD2: PMID 21664612, 24639041, 22823904, 24823794, 21862569, 23356505
- CASP3 (caspase 3): PMID 22061491, 22794784, 21881917, 22848173, 22108244, 22566245
- CBL: PMID 21986714, 23904737, 22037925, 21682137, 21682137, 24749811
- CBLIF: PMID 23677195, 23183296, 19520408, 19892133, 21403439
- CBS: PMID 22047794, 22419938, 20111745, 24894164, 22946297, 24418380
- CBX8: PMID 19830782, 21771248, 20606371, 21568878, 24199694, 23054000
- CD4: PMID 21716795, 23660169, 22777156, 23612515, 20525230, 21518728
- CD8A: PMID 21518728, 22869041, 23243236, 22991528, 21859655
- CDH2: PMID 22706342, 22706342, 23144806, 21916701, 23401564, 22729741
- CDKN2A: PMID 23463647, 21375764, 20205967, 20205967, 20346029, 20978370
- CDT1 (chromatin licensing and DNA replication factor 1): PMID 22670575, 21183151, 21728341, 21728341, 24210632, 21441680
- CEACAM1: PMID 24477724, 20579524, 20602129, 20399291, 22521537, 22024784
- CFB: PMID 23971901, 24171079, 23354753, 19933275, 24747731, 21717600
- CHDH: PMID 20196914, 19952004, 23639938, 21254366, 22835879, 23684804
- COMT: PMID 22890010, 22053698, 24274352, 22021659, 19360465
- CP: PMID 23906580, 21033304, 21166995, 24681939, 22528588
- CSF2 (colony stimulating factor 2): PMID 24059870, 23437274, 19887080, 22610053, 19766516, 21752681
- CSH1: PMID 22786609, 22786609, 23803214, 22059907, 21596348, 23231864
- CSN2: PMID 22103859, 19941678, 23434714, 22790564, 20671425, 23789923
- CST3: PMID 21705900, 21229390, 21508429, 24129588, 23888298, 19267198
- CUBN (cubilin): PMID 24533076, 21781439, 22856873, 23754956, 22199995
- CYCS: PMID 20536259, 20404044, 20188806, 22588640, 24055771
- CYLD: PMID 23318730, 20598703, 24981704, 21956163, 20042234, 21104879
- CYP2C8: PMID 23120787, 19774457, 20206792, 22426195, 21801808, 22588640
- CYREN: PMID 21449677, 21087660, 22809405, 22205763, 24604345, 23322207
- DDR2: PMID 19839929, 21540581, 21850675, 22071291, 23347176, 23869564
- DECR1: PMID 21123866, 22309437, 22132057, 21359214, 22051200, 22912384
- DHFR: PMID 24705454, 21726415, 24617671, 23552564, 20424322, 23707606
- DIANPH: PMID 20424250, 21179726, 22965164, 22133652, 21329488, 23870083
- DNMT1: PMID 23219837, 21135116, 19941678, 21781484, 21781484, 22580371
- EGF: PMID 24639041, 20542144, 23442082, 23114649, 23894123, 23363442
- EGFR: PMID 24825919, 23904737, 19591231, 23894123, 23790468, 23255615
- ENO1: PMID 23623598, 24466372, 21852350, 23378141, 22327442, 22327442
- EREG: PMID 21520493, 21770049, 20592103, 21149331, 22706342, 22706342
- ESR1: PMID 20592103, 23996837, 21447479, 20698054, 23408942, 21916701
- F3: PMID 24916780, 21028937, 23534944, 21970851, 21696360, 20542144
- F5: PMID 21983466, 23171482, 20452800, 20935614, 23322977, 23731792
- F9: PMID 19938001, 19938001, 22160131, 22160131, 20656399, 20564510
- FLT3LG: PMID 22282692, 21569355, 22347427, 19811562, 20074387, 21608439
- FPGS: PMID 21093159, 21502816, 25000295, 24532667, 23881414, 21152005
- FUBP1: PMID 21561849, 24725205, 22649909, 20447151, 20424322, 20424322
- GCH1: PMID 23914230, 23347134, 20414900, 24745605, 24739308, 20406813
- GCK: PMID 23849564, 23702887, 22912935, 21867542, 21867542, 23777916
- GFAP (glial fibrillary acidic protein): PMID 22471431, 24817375, 23292356, 19937110, 20659431
- GGH (gamma-glutamyl hydrolase): PMID 21192913, 20843040, 23451365, 22980643, 21070406, 21441680
- GMPS: PMID 20851095, 22577137, 20223594, 20101025, 22402366, 23230967
- GPX1 (glutathione peroxidase 1): PMID 20977997, 23658721, 20615267, 23622878, 21424377, 24352096
- GYPE: PMID 23386248, 23386248, 20177420, 20177420, 20647221
- H19: PMID 23917818, 24223810, 21636975, 20393167, 20671425, 24552105
- HBB (hemoglobin subunit beta): PMID 21440300, 22962239, 23430062, 23297780, 21653798, 23945721
- HFE: PMID 23323072, 22237057, 20813792, 23754956, 23547829, 22199995
- HRAS: PMID 21462086, 22929917, 23790468, 23152928, 23061900, 24688052
- HSD11B1 (hydroxysteroid 11-beta dehydrogenase 1): PMID 23067398, 22635019, 22664498, 20499417, 19880629, 20166891
- ICAM1: PMID 24193367, 19903755, 23792140, 23792140, 24563435
- IFI6: PMID 23390191, 21192913, 21194911, 22419615, 21509569
- IGF2: PMID 23229416, 21520493, 23964315, 21770049, 23151531, 23151531
- IGFBP1: PMID 19832832, 23543050, 23543050, 24090688, 24090688, 20375185
- IGHV3-16 (immunoglobulin heavy variable 3-16 (non-functional)): PMID 23872866, 21618417, 19800896, 23173169, 23661361, 20373852
- IGLL1: PMID 22572645, 21442480, 22378547, 21262122, 22833016, 21763296
- IGLL2P (immunoglobulin lambda like polypeptide 2, pseudogene): PMID 22575487, 22399526, 21427884, 21802161, 21649592, 23998595
- IGLL3P: PMID 22015219, 20429906, 24092049, 23514767, 24067390, 19591231
- IL10: PMID 21600548, 23243236, 22991528, 19437115, 23735822
- IL2: PMID 22363800, 24714357, 24714357, 22869901, 21518728, 21518728
- IL6: PMID 20637814, 20429546, 22531363, 22609260, 22609260, 20683457
- INS: PMID 24283460, 21865563, 21986714, 21277071, 20211039, 19834315
- ISYNA1: PMID 21872972, 22471431, 24367687, 21254360, 21528358, 20864946
- JUP (junction plakoglobin): PMID 20685491, 24267792, 20594533, 24108782, 22884749
- KAT5: PMID 21982484, 22868801, 19880629, 23242180, 20453498, 22896672
- KRIT1: PMID 24512627, 24698808, 24041861, 21501073, 23796957
- KRT6B (keratin 6B): PMID 23219837, 22497506, 23919580, 22153514, 22850357, 23434781
- LDHA: PMID 21281628, 24503352, 21681161, 24697126, 21381611, 21184088
- LEP: PMID 21735287, 21483996, 19832832, 23338599, 22554959, 23840890
- MADD: PMID 21840474, 22856873, 19737740, 21857689, 24108782, 24108782
- MAPK3: PMID 20019085, 23657816, 22932126, 23178654, 23537880, 23537880
- MAT2B: PMID 22193356, 22724053, 21108044, 23059056, 20073048, 20073048
- MGMT: PMID 21375764, 22325970, 20346029, 24894164, 23534741, 23244153
- MMACHC: PMID 24577983, 23628113, 20830523, 20632110, 23546813, 24210589
- MMD: PMID 24229560, 21677051, 21992842, 23178763, 21295329, 19283448
- MMP2: PMID 23453200, 21353475, 23462961, 21349824, 24790440, 22101525
- MMP9: PMID 21469179, 23462961, 21349824, 24790440, 22162783, 22083158
- MMUT: PMID 23628113, 23656452, 20412928, 22422209, 23754956, 22199995
- MMVP1: PMID 23111948, 21517845, 23999776, 23415654, 20729910, 22764226
- MPO: PMID 24465272, 23211453, 24524671, 22870353, 23295621, 20197268
- MSH2: PMID 21375764, 21875327, 23328702, 23534741, 23244153, 22359284
- MTG1: PMID 20085893, 21262365, 24745605, 24739308, 21852350, 24956890
- MTHFD1: PMID 23684804, 25106483, 21270363, 20334533, 21254748, 24368157
- MTHFR: PMID 22163281, 22648721, 22572645, 24305512, 21254354, 19959403
- MTHFS: PMID 24894164, 22948925, 21372133, 21372133, 21254359
- MTR: PMID 24087922, 22453148, 21570300, 23060551, 24864083, 20724492
- MTRR: PMID 24074862, 20411324, 24093670, 21597397, 23094987, 23094987
- MTX1: PMID 21724705, 22661552, 21982573, 24616563, 24268245, 20112376
- MYC: PMID 24710923, 21811552, 23792211, 21480218, 24688052
- NFKB2: PMID 20092401, 24324824, 24177262, 22956110, 24345049, 22510463
- NGF: PMID 21640168, 22579981, 23845215, 24462543, 21931278, 23623989
- NHLH1: PMID 24460828, 23181832, 21565678, 20890936, 24380661, 23774909
- NOC2L: PMID 24559392, 21113651, 23357205, 23554151, 21938263, 24361614
- NR3C1: PMID 22491064, 22491064, 22907820, 21108044, 22521626
- NSG1: PMID 21881917, 22843228, 22593801, 23424995, 20572035
- OPTN: PMID 24657277, 25031539, 21439257, 22096536, 21765609, 22170289
- PAGR1: PMID 22830455, 24731496, 22105725, 21502826, 21403439
- PAH: PMID 24136656, 22945317, 19897652, 19892394, 23784316, 22327442
- PAX3: PMID 24126784, 21346092, 21521032, 22843228, 21931278, 23424995
- PCBP1 (poly(rC) binding protein 1): PMID 22351779, 22351779, 23439585, 21930702, 21930702, 24848140
- PCNA: PMID 23137028, 23255615, 23859838, 22883450, 24808536
- PDXP: PMID 21463750, 25009037, 23135384, 21290562, 20463142, 24376761
- PGR: PMID 23056029, 20686660, 21447479, 22706342, 21736840, 20698054
- PHETA1: PMID 22309244, 21192913, 22193356, 21596348, 22724053, 20678822
- PITX1: PMID 21968855, 22531363, 24368157, 24260293, 23379892, 20191257
- PITX2: PMID 19774457, 21868372, 23392989, 23751476, 24007195, 24088538
- PLAT (plasminogen activator, tissue type): PMID 22893564, 21731961, 21983466, 24382532, 23193816
- PLXNA3: PMID 21614818, 21371555, 20648045, 23380913, 20148291, 21451940
- PMCH: PMID 20928987, 23029840, 22258455, 22153539, 24731496, 23023185
- PNPLA3: PMID 20404913, 24736781, 19606374, 21414183, 23750500, 22703962
- POMC: PMID 20624622, 20206567, 22398003, 23803567, 24817375, 23295499
- PON2: PMID 23183756, 21982484, 22868801, 19880629, 19880629, 23242180
- POTEF: PMID 23564751, 24243792, 21734638, 20351273, 23223240, 20729910
- PPARG: PMID 21682137, 20524931, 21622715, 25102261, 22541966, 24386282
- PR@: PMID 22082785, 20347553, 22929014, 24716978, 21896797, 23317222
- PRDX2: PMID 21044650, 20148291, 21308154, 24746944, 23132928, 23212123
- PRMT1: PMID 21058067, 22865158, 20360131, 22956120, 21092376, 23287122
- PRSS3: PMID 22896855, 20955557, 23413985, 24834156, 21092905
- PTH: PMID 22116202, 20101473, 20676649, 23713088, 20579524, 20602129
- REXO1L1P: PMID 22335440, 21540581, 22071291, 23142187, 22456774, 23124011
- RHO: PMID 23677174, 21654889, 24635558, 23636242, 23317171, 23313961
- SCN5A: PMID 24745837, 20189169, 20381425, 24746944, 21507721, 21862569
- SERPINA1: PMID 21618417, 20978370, 19800896, 20143872, 22359284, 20824655
- SERPINB2: PMID 23583216, 22868801, 22868801, 22436266, 22436266, 24382532
- SHMT2: PMID 23700346, 21723359, 21723359, 23800877, 20308400, 23322534
- SIRT1: PMID 23474063, 23999818, 24136919, 23415654, 24552105, 21633959
- SLC19A1: PMID 22184437, 22865158, 22116699, 22116699, 20360131, 21092376
- SLC25A16: PMID 22332850, 24566255, 25026938, 20358942, 19646770, 21256583
- SLC25A20: PMID 24172080, 23594611, 24587285, 22521626, 24552105, 24172336
- SLC7A1 (solute carrier family 7 member 1): PMID 23973753, 21170581, 22596042, 21848401, 21046985, 23794298
- SNRPN: PMID 23151531, 23616924, 25036148, 24365028, 24365028
- SPRR2A: PMID 19823840, 20166011, 23001810, 20104597, 21363986
- STAT3: PMID 22078810, 23928694, 23928694, 23928694, 24808536
- TAS2R62P: PMID 22767328, 23658721, 22644659, 20064601, 21119889, 21633987
- TBXAS1: PMID 23060591, 22006487, 24535845, 23726796, 22975265, 22388795
- TNF: PMID 22661552, 22345769, 21690114, 21125813, 21125813, 23379892
- TNFAIP1: PMID 20805005, 24522413, 20413740, 24108785, 23390191, 23616513
- TP53: PMID 23463647, 21321062, 22303319, 24189097, 21462086, 20025073
- TRAPPC9: PMID 20519048, 21335214, 22147750, 23540189, 20099050, 20206567
- TSC1: PMID 23135384, 21109973, 22202641, 22722388, 22263639, 23152928
- TSPAN1: PMID 22090474, 22090474, 19932120, 19932120, 20870783, 20026257
- TTR: PMID 24059870, 22587226, 20143872, 21978499, 22033193, 20670414
- TUBGCP2: PMID 22076974, 23642154, 23467813, 24863754, 24863754, 21439257
- TWIST1: PMID 23951366, 22821755, 23428561, 20842649, 20842649, 20842649
- TYMS: PMID 20122156, 21752986, 21723359, 22887475, 23577115, 22576918
- USO1: PMID 21715240, 24245114, 20128612, 20445362, 24814647, 19606374
- VCAM1: PMID 21968855, 20132648, 22482335, 23573162, 19903755, 24615362
- VDR: PMID 24190584, 21801808, 21732987, 23657144, 24699387
- VEGFA: PMID 23766646, 22085786, 22963874, 23313961, 23167783, 24946433
- VIPR1: PMID 23183294, 20144600, 20144600, 23770919, 20455043, 20664391
- XDH: PMID 20980407, 20980407, 24796210, 24956890, 20083360, 20974801
- XRCC1: PMID 22106923, 19800896, 21164180, 22541966, 19360465

Compound: folic acid
